# GO0004175 endopeptidase activity

Organism: Mus musculus
Source: miEAA, miRWalk GO mature

microRNAs (21):
- mmu-miR-324-3p
- mmu-miR-501-3p
- mmu-miR-541-5p
- mmu-miR-328-3p
- mmu-miR-7b-5p
- mmu-miR-195a-5p
- mmu-miR-24-3p
- mmu-miR-340-5p
- mmu-let-7b-5p
- mmu-miR-181a-5p
- mmu-miR-149-5p
- mmu-miR-190a-5p
- mmu-miR-9-5p
- mmu-miR-301b-3p
- mmu-miR-298-5p
- mmu-miR-15a-5p
- mmu-miR-297a-5p
- mmu-miR-17-5p
- mmu-miR-136-5p
- mmu-miR-19b-3p
- mmu-miR-362-5p
